Gene set: Predicted expression (across all tissues) significantly down in kidney failure
Species: Homo sapiens
Database: Enrichr library Enrichr Users Contributed Lists 2020
Set type: gene lists contributed by users
Resource: https://maayanlab.cloud/Enrichr

Genes (389):
CCDC117, TRIM27, XIRP1, ERCC1, YME1L1, MIMS2, CLEC18C, NUCB2, RABEP1, APOBEC3F, UBA52, PRKAR1B, SCFD2, UBE2D3, FBXO27, RBP7, PPP2R5B, WFDC5, ZBTB41, SHMT1, NACA, PKDREJ, SPSB2, TTYH3, VRK3,
TNFRSF10C, AKR7A2, BSND, TACC3, KXD1, TMEM65, CD164L2, CRLF3, PPID, HOXC10, GOLT1B, SPTBN5, S100A11, MYH15, SLC43A1, AURKC, PABPC1L, BST2, TPST2, PGLS, SERPINA9, STK3, RASGRF1, SLC35G4, RPL11,
ZCWPW1, CHST1, AKAP9, RAB13, CYB5R3, TRPV6, BFSP1, GHDC, HSH2D, NKX3-2, USP49, CAST, APOBEC3H, ZNF668, MED4, EIF2AK4, CCDC127, MORN1, PPP1R36, SCNN1B, C1QL1, ZNF91, TMEM229B, SPATC1L, CDC73,
ARB2A, GMPR, NDNF, ARHGAP27, PLIN5, APOBEC3B, NAA11, PPIL4, MTRF1L, MEP1A, THBS2, LURAP1L, TMEM38B, IL12RB2, LENG8, DST, SIT1, TPD52, ROBO4, CEP290, RASA4B, ABHD17B, NUDT2, SDCBP, CRYZ,
TSTD1, OGFRL1, HSPBP1, NUTM2D, FARP1, NIPA2, POPDC2, SLC24A3, PTP4A2, MCHR1, RTCB, WNT4, FOXR1, CCL4, HOXB4, LMF2, IFI27, TMT1B, MCMBP, TNFRSF21, SCAF1, CD36, CDC5L, NUTM2A, SLAMF8,
S100A8, KDM5B, DNAAF3, CDK2, RUNDC1, EIF6, LRGUK, NRN1, LRBA, ALS2CL, GRB7, HSD17B3, SLC7A7, SMUG1, NOP16, PTGES3L, TNFRSF10A, CTSO, RBM6, GDNF, CGGBP1, GTF2I, DHRS4L1, AIFM3, RGS11,
ZNF107, CCNB1IP1, DPH6, HAUS6, NODAL, TNFRSF10B, RASA4, MYO1D, DNAH5, GALNT10, WDR1, SLC35G5, RRP7BP, TLE4, MANBAL, CD300LG, SPAG9, COG5, IFITM10, SGSM1, CCT6B, PITPNC1, AKR7A3, APRT, CLEC12B,
CLEC18B, MSX1, TBX6, EPB42, DPEP2, COL19A1, IFI27L1, IGSF9, NLRP4, LCK, HBA1, DHRS4L2, RGS12, RCN3, GNA15, JPH4, TDRD7, STX1B, ST14, ESD, ACAA1, UROD, CTNNB1, SEMA4A, EPHB6,
APOBEC3D, RRP7A, RSBN1, RAMP3, PHACTR4, MAEA, NUTM2F, RWDD2A, GGA3, LAMA2, SRPRB, TRHDE, CIC, COG6, ZFYVE9, MADCAM1, COG4, HS3ST5, PYCARD, MTIF3, STX4, FRG1, DOK6, CHKB, URM1,
SNX32, ANAPC11, BMP7, TMEM33, DHX58, THAP3, CASP9, TOP3A, NAPEPLD, ESYT3, ABHD13, PITPNM2, MZT1, PLXNA1, RUVBL2, CKMT1A, IFT57, LMAN1, SETD4, AQP1, CTXN3, BATF2, SLC30A7, MSRA, FRY,
HIF1A, DYRK3, GAST, SLC35G3, SLC35G6, ZNF764, SYS1, PPP3CC, NUTM2G, HEXA, HSPA9, TMEM11, VPS11, SLFN11, PAK1, ERRFI1, G3BP2, IVD, MYL12A, SLFN13, PLEKHH3, IFI27L2, ST6GALNAC4, FOXQ1, CDC50A,
FGF1, CATSPER2, SRP68, DHRS4, TXNL4A, PIH1D1, ADAD2, SOX4, HBA2, MYLIP, KRTAP4-1, YTHDF2, NMNAT1, ART5, SNRNP40, MRM1, SLC26A4, TCEA3, RPS19BP1, CASP2, RPRD1B, NUTM2E, SLC16A6, PSEN1, SEC31A,
DEF6, ZNF99, APOBEC3G, SNX2, CHTOP, ZNF208, SLC2A9, PRKRIP1, ADAMTS17, AURKAIP1, NCF4, MYL12B, SCN10A, ZNF880, AHI1, COPS4, IFNLR1, FRAS1, CKMT1B, TMEM74, DIP2A, ATF5, LRRC46, STX12, ZNF729,
CCL4L1, GDF6, CPNE2, BCKDK, GCHFR, RALBP1, GSTZ1, DESI1, GGNBP2, FAXC, NID1, RASSF1, MMP14, PHPT1, TMEM128, DAPK1, MRPL38, CDC16, PITPNB, UPF1, UBE2D1, COX4I1, SLC35A5, LTK, CLEC18A,
HRH2, SFRP4, ASPG, PYGL, KCNJ10, ADAMTS7, FAM13A, MEDAG, BNIP2, GLIS1, NUTM2B, RAB20, CEBPA, NME7, TXLNA, PAM16, GNA13, CRBN, NFKBIZ, CCL4L2, LAPTM5, AKR7L, TNFRSF10D, NDUFA5, GINM1,
LRRC47, MIER3, CCDC88B, HOPX, NEK1, LRRC9, ELOVL7, CMTM7, UBL3, CLN5, GDPGP1, VPREB3, RAB32, ACSL5
